secretory granule
Canis lupus familiaris, Gene Ontology annotations

A small subcellular vesicle, surrounded by a membrane, that is formed from the Golgi apparatus and contains a highly concentrated protein destined for secretion. Secretory granules move towards the periphery of the cell and upon stimulation, their membranes fuse with the cell membrane, and their protein load is exteriorized. Processing of the contained protein may take place in secretory granules.

Identifier: GO:0030141
Parent terms: is a secretory vesicle; part of endomembrane system
Child terms with annotated genes: acrosomal vesicle (105); secretory granule membrane (52); dense core granule (21); platelet alpha granule (10); insulin-responsive compartment (5); Weibel-Palade body (2); secretory granule lumen (7); specific granule (7); azurophil granule (6); chromaffin granule (22); zymogen granule (10); lamellar body (4); cortical granule (5); tertiary granule (3); mucin granule (3)
Aspect: cellular component
Evidence codes: IBA biological aspect of ancestor; IEA electronic annotation; ISS sequence or structural similarity

Genes annotated directly (4):
- EBAG9 (estrogen receptor binding site associated antigen 9): located in, IEA | is active in, IBA
- PCSK1 (proprotein convertase subtilisin/kexin type 1): is active in, IEA
- SLC30A8 (solute carrier family 30 member 8): is active in, IEA | located in, IEA
- VEGFA (vascular endothelial growth factor A): located in, ISS

Genes annotated directly: is active in, IBA (4):
PRSS51 SNAPIN STXBP2 STXBP3

Genes annotated directly: located in, IEA (37):
POMC, CRHBP, CTSG, SPACA3, RAB11FIP5, KLK12, CARTPT, LTF, RAB3D, GH1, CFP, GHRHR, ATP6V1A, PRSS37, CHGA, PCSK1N, SRGN, KLK7, SLC17A9, A0A8I3NW76, GARS1, KLK13, TFF3, TRH, A0A8I3NNM4,
MPO, SYTL4, CBARP, SLC30A5, EXOC3L1, PLAT, THBS1, BDNF, SCG5, CLCA1, KLK9, LOC100688918

Genes annotated directly: is active in, IBA | located in, IEA (24):
- A0A8I3NV42
- A0A8I3P5C4
- AVP (arginine vasopressin)
- BPIFA2 (BPI fold containing family A member 2)
- CHGB (chromogranin B)
- GAL (galanin and GMAP prepropeptide)
- KLK1 (kallikrein 1)
- KLK10 (kallikrein related peptidase 10)
- KLK11 (kallikrein related peptidase 11)
- KLK14 (kallikrein related peptidase 14)
- KLK15A (kallikrein related peptidase 15A)
- KLK2 (kallikrein-related peptidase 2)
- KLK4 (kallikrein related peptidase 4)
- KLK5 (kallikrein related peptidase 5)
- KLK8 (kallikrein related peptidase 8)
- LOC119868797 (galanin peptides-like)
- OXT (oxytocin/neurophysin I prepropeptide)
- PRSS58 (serine protease 58)
- PRSS59 (serine protease 59)
- PRSS61 (serine protease 61)
- PTPRN (protein tyrosine phosphatase receptor type N)
- RAB27A (RAB27A, member RAS oncogene family)
- SCG2 (secretogranin II)
- TMPRSS4 (transmembrane serine protease 4)

Further genes annotated to more specific terms (182):
A0A8I3MXE7, A0A8I3NU22, A0A8I3P4B3, A0A8I3P6E3, A0A8I3P6Y0, A0A8I3PRP0, A0A8I3S3H5, A0A8I3S4Q3, ABHD2, ACR, ACRBP, ACRV1, ACTL7A, ACTL9, ADRB2, AKAP3, ANXA11, ANXA3, ANXA4, ANXA6, ANXA7, ANXA8L1, APOLD1, ASTL, ATP6V0A2,
ATP6V1E2, ATP8A1, CABS1, CALCR, CALR, CAPN11, CATSPER3, CATSPER4, CAV1, CCDC136, CCDC62, CDC42, CFAP65, CLPSL2, CLU, CTSH, CTSL3, CTSV, CUZD1, CYB561, CYLC1, DBH, DCXR, DKKL1, DLD,
DNAJC5, DNASE1, DNM1, DVL1, DYNLT4, ENKUR, EQTN, F5, F8, FGB, FGG, GHRL, GNAI2, GNS, GOLGA1, GP2, GRP, HEXA, HEXB, ICA1L, IFT20, IL4I1, IQCF1, IQCF2, IQCF5,
IQUB, ITPR2, IZUMO1, KNL1, LOC100683203, LOC102156626, LOC106557588, LOC119865241, LOC119868914, LOC119875695, LOC480492, LOC489748, LOC609833, LOC611901, LRGUK, LYZL4, MMRN1, MORN3, MOXD1, MOXD2, MROH2B, MYH9, NAPSA, NCF2, NPY,
NUDT1, OLFM4, OPRD1, OSBP2, P2RX2, PADI6, PCSK4, PDYN, PENK, PKDREJ, PLA1A, PLA2G10, PLCB2, POMT1, PPFIA3, PRKACA, PRSS55, RAB10, RAB13, RAB14, RAB26, RAB2A, RAB2B, RAB3A, RAB4B,
RACGAP1, RAP1A, SCAMP1, SCG3, SCNN1A, SEPTIN12, SERPINA3, SERPINA5, SFTPB, SFTPC, SLC11A1, SLC2A4, SLC30A2, SLC9A8, SNAP23, SNCA, SPACA1, SPACA4, SPACA5, SPACA9, SPAG17, SPAG6, SPAM1, SPATA16, SPESP1,
SRI, STK31, STX4, SYCN, SYT1, SYT13, SYT2, SYT5, SYT8, TBC1D21, TCIRG1, TCP1, TCP11, TEKT3, THBS2, TMED10, TMEM184A, TMEM190, TMEM95, TMPRSS12, TRIM36, TRIP11, TSSK2, TUBA8, TXNDC8,
USP8, VAMP8, VPS13A, VPS13C, VWF, ZPBP, ZPBP2
